Relations of Homo sapiens MDFIC in curated interaction databases, through Pathway Commons

MDFIC interacts with ATF2 (BIND) [PMID 15546613]; BRCA2 (BioGRID) [PMID 27433848]; CCNT1 (BioGRID) [PMID 12944466]; CDC42 (BioGRID) [PMID 31871319]; CDK9 (BioGRID) [PMID 12944466]; CSNK2A1 (BioGRID) [PMID 22939629]; E2F1 (BIND) [PMID 11799067]; E2F4 (BIND) [PMID 11799067, 15525513, 15782160]; FLI1 (BIND) [PMID 15735734]; GCM1 (BIND) [PMID 15864327]; JUN (BIND) [PMID 15546613]; KAT2B (IntAct) [PMID 21220424]; KMT2A (BIND) [PMID 15960974]; POLR2A (BIND) [PMID 15899964]; RBL2 (BIND) [PMID 15525513]; RHOF (BioGRID) [PMID 31871319]; RPS6KA5 (BioGRID) [PMID 21988832]; SIM2 (BIND) [PMID 11782478]; SOCS4 (BioGRID) [PMID 21988832]; SUZ12 (BIND) [PMID 15225548]; TAF1 (BIND) [PMID 15899964].